# regulation of glycoprotein biosynthetic process

Organism: Drosophila melanogaster
Source: Gene Ontology annotations
Aspect: biological process
Evidence codes: IMP mutant phenotype

Any process that modulates the rate, frequency, or extent of the chemical reactions and pathways resulting in the formation of a glycoprotein, a protein that contains covalently bound glycose (i.e. monosaccharide) residues; the glycose occurs most commonly as oligosaccharide or fairly small polysaccharide but occasionally as monosaccharide.

Genes annotated directly (1):
- Tollo (tollo): involved in, IMP PMID:17264077

Further genes annotated to more specific terms (2):
CG3662, senju

Identifier: GO:0010559
Parent terms: is a regulation of macromolecule biosynthetic process; is a regulation of glycoprotein metabolic process
Regulates: regulates glycoprotein biosynthetic process
Child terms with annotated genes: positive regulation of glycoprotein biosynthetic process (1); negative regulation of glycoprotein biosynthetic process (1); regulation of amyloid precursor protein biosynthetic process (1)
